Organism: Drosophila melanogaster
Source: Alliance of Genome Resources disease annotations
Evidence codes: IEA electronic annotation

Associated genes (1):
- lili (lilipod): implicated via orthology, IEA based on LMBR1 (Hsa)

Disease: Laurin-Sandrow syndrome
A dysostosis characterized by polysyndactyly of hands and/or feet, mirror image duplication of the feet, nasal defects, and loss of identity between fibula and tibia that has material basis in heterozygous inheritance of small (less than 80kb) duplications in a SHH regulatory element located in intron 5 of the LMBR1 gene on chromosome 7q36.3.
Identifier: DOID:0111350
Synonyms: duplication of fibula and ulna with absence of tibia and radius; fibula ulna duplication, tibia radius absence; Laurin-Sandrow syndrome, segmental; LSS; miccor hands and feet with nasal defects; MIP
Parent terms: is a autosomal dominant disease; is a dysostosis; is a syndrome; is a Congenital Foot Deformities; is a Ectromelia; is a Congenital Hand Deformities; is a Multiple Abnormalities
